adenylate cyclase activator activity
Candida parapsilosis CDC317, Gene Ontology annotations

Binds to and increases the activity of adenylate cyclase.

Identifier: GO:0010856
Parent terms: is a cyclase activator activity; is a adenylate cyclase regulator activity
Aspect: molecular function
Evidence codes: IEA electronic annotation

Genes annotated directly (1):
- GPA2 (guanine nucleotide-binding protein subunit alpha): enables, IEA
